regulation of gliogenesis
Xenopus tropicalis, Gene Ontology annotations

Any process that modulates the frequency, rate or extent of gliogenesis, the formation of mature glia.

Identifier: GO:0014013
Parent terms: is a regulation of neurogenesis
Regulates: regulates gliogenesis
Child terms with annotated genes: negative regulation of gliogenesis (1)
Aspect: biological process
Evidence codes: IBA biological aspect of ancestor

Genes annotated directly (2):
- LOC100485014 (merlin): involved in, IBA
- nf2 (NF2, moesin-ezrin-radixin like (MERLIN) tumor suppressor): involved in, IBA

Further genes annotated to more specific terms (1):
- daam2 (dishevelled associated activator of morphogenesis 2)
